Organism: Homo sapiens
Source: TransmiR v3, ChIP-seq

Level 1: binding at a predicted promoter (46):
hsa-mir-10395, hsa-mir-10396a, hsa-mir-1179, hsa-mir-1180, hsa-mir-12136, hsa-mir-129-2, hsa-mir-1302-10, hsa-mir-30c-1, hsa-mir-30e, hsa-mir-3143, hsa-mir-3198-2, hsa-mir-339, hsa-mir-3648-2, hsa-mir-4442, hsa-mir-4697, hsa-mir-4746, hsa-mir-4999, hsa-mir-5004, hsa-mir-5087, hsa-mir-5088, hsa-mir-5188, hsa-mir-568, hsa-mir-5787, hsa-mir-626, hsa-mir-629,
hsa-mir-640, hsa-mir-6529, hsa-mir-659, hsa-mir-670, hsa-mir-6719, hsa-mir-6721, hsa-mir-6724-3, hsa-mir-6737, hsa-mir-6752, hsa-mir-6754, hsa-mir-6784, hsa-mir-6797, hsa-mir-6798, hsa-mir-6810, hsa-mir-6829, hsa-mir-6871, hsa-mir-6883, hsa-mir-7-2, hsa-mir-8075, hsa-mir-92b, hsa-mir-9899

Level 2: binding at a promoter supported by high-throughput data (102):
- hsa-mir-6851
- hsa-mir-6786
- hsa-mir-4691
- hsa-mir-648
- hsa-mir-3163
- hsa-mir-6766
- hsa-mir-4479
- hsa-mir-6793
- hsa-mir-635
- hsa-mir-922
- hsa-mir-101-2
- hsa-mir-6799
- hsa-mir-2467
- hsa-mir-4258
- hsa-mir-6750
- hsa-mir-6816
- hsa-mir-940
- hsa-let-7a-1
- hsa-mir-4440
- hsa-mir-1273d
- hsa-mir-454
- hsa-mir-6877
- hsa-mir-4796
- hsa-mir-3173
- hsa-mir-6755
- hsa-mir-4517
- hsa-mir-7706
- hsa-mir-4690
- hsa-mir-4774
- hsa-mir-3909
- hsa-mir-6819
- hsa-mir-6749
- hsa-mir-1306
- hsa-let-7d
- hsa-mir-548o-2
- hsa-mir-1227
- hsa-mir-6789
- hsa-mir-609
- hsa-mir-22
- hsa-mir-548bb
- hsa-mir-185
- hsa-mir-6801
- hsa-mir-6515
- hsa-mir-5582
- hsa-mir-658
- hsa-mir-4800
- hsa-mir-3677
- hsa-mir-4312
- hsa-mir-6741
- hsa-mir-4504
- hsa-mir-4441
- hsa-mir-3659
- hsa-mir-6729
- hsa-mir-7-1
- hsa-mir-571
- hsa-mir-210
- hsa-mir-128-1
- hsa-mir-6079
- hsa-mir-3940
- hsa-mir-7113
- hsa-mir-638
- hsa-mir-8055
- hsa-mir-7854
- hsa-mir-5187
- hsa-mir-301a
- hsa-mir-4449
- hsa-mir-301b
- hsa-mir-3618
- hsa-mir-148b
- hsa-mir-6762
- hsa-mir-3162
- hsa-mir-4525
- hsa-mir-4659a
- hsa-mir-6859-3
- hsa-mir-769
- hsa-mir-6504
- hsa-mir-6833
- hsa-mir-4745
- hsa-mir-4482
- hsa-let-7f-1
- hsa-mir-5690
- hsa-mir-7974
- hsa-mir-6879
- hsa-mir-3652
- hsa-mir-4684
- hsa-mir-8086
- hsa-mir-103a-2
- hsa-mir-614
- hsa-mir-3181
- hsa-mir-4695
- hsa-mir-4729
- hsa-mir-1178
- hsa-mir-6133
- hsa-mir-6866
- hsa-mir-4639
- hsa-mir-1290
- hsa-mir-6767
- hsa-mir-4748
- hsa-mir-4485
- hsa-mir-130b
- hsa-mir-6785
- hsa-mir-6791

Transcription factor: KLF17 (KLF transcription factor 17)
